# GO0090141 positive regulation of mitochondrial fission

Organism: Homo sapiens
Source: miEAA, miRWalk GO mature

microRNAs (6):
hsa-miR-615-3p, hsa-miR-25-3p, hsa-miR-221-3p, hsa-miR-30a-5p, hsa-let-7e-5p, hsa-miR-145-5p
